Organism: Sus scrofa
Source: Gene Ontology annotations
Aspect: biological process
Evidence codes: IBA biological aspect of ancestor; IEA electronic annotation

Genes annotated directly (3):
- IFT81: involved in, IEA; IBA
- IFT46: involved in, IEA; IBA
- IFT27: involved in, IBA; IEA

Genes annotated directly: involved in, IBA (10):
- CILK1 (ciliogenesis associated kinase 1)
- DYNC2I2 (dynein 2 intermediate chain 2)
- IFT172
- IFT52
- IFT54
- IFT57
- IFT88
- LCA5 (lebercilin LCA5)
- LCA5L (lebercilin LCA5 like)
- MAK (male germ cell associated kinase)

Genes annotated directly: involved in, IEA (7):
- IFT74
- WDR35 (WD repeat domain 35)
- IFT25
- IFT122
- DYNC2I1 (dynein 2 intermediate chain 1)
- IFT56
- KIF3B (kinesin family member 3B)

Further genes annotated to more specific terms (13):
ARRB1 CEP131 DYNC2LI1 DYNLT2B GRK2 IFT140 IFT43 PCM1 SSX2IP TTC21A TTC21B TULP3 WDR19

GO term: intraciliary transport
The bidirectional movement of large protein complexes along microtubules within a cilium, mediated by motor proteins.
Identifier: GO:0042073
Synonyms: intraflagellar transport; intraflagellar transport involved in cilium organization; intraflagellar transport involved in microtubule-based flagellum organisation
Parent terms: is a transport along microtubule; part of cilium organization
Child terms with annotated genes: intraciliary anterograde transport (6); intraciliary retrograde transport (13); intraciliary transport involved in cilium assembly (7)
